xenophagy (GO:0098792)
Mus musculus, miEAA, GO Annotations indirect mature

microRNAs (12):
mmu-miR-20a-5p mmu-miR-26a-5p mmu-miR-124-3p mmu-miR-342-3p mmu-miR-377-3p mmu-miR-301b-3p mmu-miR-3059-5p mmu-miR-17-5p mmu-miR-15a-5p mmu-let-7b-5p mmu-miR-223-3p mmu-miR-150-5p
